# fructose degradation

Organism: Saccharomyces cerevisiae
Source: YeastCyc, ConsensusPathDB

Genes (2):
- HXK2 (hexokinase 2)
- HXK1 (hexokinase 1)
